Transcription factor: ZNF22 (zinc finger protein 22)
Organism: Homo sapiens
Source: ChEA3, GTEx co-expression library
Content: the 300 genes whose expression follows the factor's most closely across GTEx samples

Co-expressed genes (300):
KCNMB3, THAP12, UFM1, USP5, ALG5, FAIM, MAN1A1, MANEA, TGDS, IL6ST, CCDC50, CMTM8, MYO1B, SPCS3, SLC33A1, DTWD1, TNFRSF10B, TMEM63B, BIRC2, TMEM230, ATG12, BFAR, UTP23, ADGRL4, PAK6,
CGGBP1, GABPA, SEC11A, NRP1, SEL1L, SPCS2, HK1, LMAN1, SSR1, TOP6BL, GPR180, NR5A2, IFIT5, TGFBR2, SGPP1, SEC63, ALG2, BCAT1, KLHL9, TMEM39A, SPTBN2, ODR4, SEC61B, TMX3, CLTB,
FOXP4-AS1, SSR3, CCNG1, NUDCD1, NUS1, SLC30A5, SRPX, TRAM1, CRK, FNDC3B, TAF1D, YES1, SMARCA4, EIF4EBP1, APOL6, AMBRA1, PLOD3, GRB10, SLC43A1, RHOBTB3, TECR, ETS1, WASHC4, AHDC1, NOPCHAP1,
ATG4D, S1PR1, SAV1, RAPGEFL1, IFNAR1, PGM3, NMD3, SEC62, PDCD2, PIKFYVE, KATNB1, SELENOF, ZNF670-ZNF695, SLC66A1LP, LYSMD3, C6orf120, TIMM9, KAT7, MFAP3, SLC39A14, SLC35B3, SPRED2, HNMT, ECHDC1, CYB5A,
FUCA2, ACO1, EDEM3, METTL18, MARK2, MAN1A2, TMED5, CELSR2, TMX1, WDR89, FBXO4, ICE2, PALM2AKAP2, ZNF146, AZIN1, PIP4K2C, FZR1, MDFIC, SPPL3, TCEA1, KCNJ8, RWDD3, MDM2, MINK1, SERP1,
ZFAND1, ELL3, JADE1, ZBED3, ADH1B, PAK2, ZC3H7A, SRM, CBS, SLC25A16, LINC01942, DNAJC3, RMND5B, PHLDB3, FAM241A, LSM14B, CUL9, DTX3L, CSF1, GTF3C1, PPME1, GNG11, HSCB, PPARG, RSL24D1,
PRDX4, PAQR7, UGDH-AS1, MICAL2, CERS3, SLC25A32, BCAS3, PPP2R5D, OVOL1, SLC25A21-AS1, LRSAM1, INO80C, WDR5B, TMEM256, TMED7, TUBA4A, HR, DUSP12, ZNF621, MRPL32, NUDCD2, MIS12, XPOT, CDS1, IGSF3,
ZNF678, NR1H3, ZSCAN2, CAMSAP1, EEF1AKMT3, FGF10-AS1, LINC02532, BBS10, CSNK1G3, FIRRE, BICD2, BAIAP2, LINC00339, KLF5, TRIM29, AGTR1, DHRS4-AS1, TOM1L2, SUFU, ZNF750, SELENON, DIMT1, LRATD1, PRKAA1, RFC1,
MARK4, INTS10, TMEM192, JUP, EFNA3, BNIPL, MAK16, TXNDC12, MBL1P, KREMEN1, SACK1C, DNAJC1, MOCS1, GATC, TMEM35B, VAV2, GRIP1, IPPK, FZD4, SLC19A3, PPIB, TP63, SP2-AS1, MTMR1, RGS12,
REEP4, LBX2-AS1, ABCE1, TRAPPC12, MGAT1, STT3A, SSB, POLR1E, CHMP1A, CAPNS2, EVPL, SLC2A10, GJB5, PKP3, LINC01393, BLOC1S6, DRAM2, EPHX3, OSTC, GPR87, OTUB1, ATP11C, SMIM7, NECTIN4, ZDHHC3,
LYPD3, EIF2A, DLC1, DIPK2B, APOL3, EIF4ENIF1, KRCC1, N4BP2, SERPINB5, ZNF37A, GAS5, FKBP11, CWH43, PTPRM, PIGM, PITPNA, ZNF792, ZNF22-AS1, ARSL, LINC01343, ZNF354B, GLIS3, ELOVL4, HERPUD1, BET1,
EPB41L4B, FBXL19, CARD14, ERICH5, PGLYRP3, SOX15, EVA1A, PAFAH1B1, FNDC3A, SEPTIN11, PDX1, MAGT1, SACK1B, SLC27A4, CELA3A, EXOC3, TFPI, GJB3, TMED2, PLEKHN1, PRXL2C, CEL, KIRREL2, SLC43A3, MYCT1
